sensory system development
Mus musculus, miEAA, miRPathDB GO Biological process mature

microRNAs (24):
mmu-miR-1191b-3p, mmu-miR-1224-5p, mmu-miR-130a-3p, mmu-miR-130b-3p, mmu-miR-135a-5p, mmu-miR-135b-5p, mmu-miR-153-3p, mmu-miR-1843a-5p, mmu-miR-1901, mmu-miR-1949, mmu-miR-28a-5p, mmu-miR-291a-5p, mmu-miR-291b-5p, mmu-miR-301a-3p, mmu-miR-3058-5p, mmu-miR-3079-5p, mmu-miR-3109-3p, mmu-miR-324-5p, mmu-miR-34b-3p, mmu-miR-5128, mmu-miR-532-5p, mmu-miR-582-5p, mmu-miR-708-5p, mmu-miR-7650-3p
